Organism: Homo sapiens
Source: miEAA, miRTarBase mature

microRNAs (7):
- hsa-miR-4795-3p
- hsa-miR-4742-3p
- hsa-miR-6509-5p
- hsa-miR-3924
- hsa-miR-1258
- hsa-miR-331-5p
- hsa-miR-1183

microRNA set: RLN1
